# positive regulation of histone methylation

Organism: Homo sapiens
Source: Harmonizome dataset GO Biological Process Annotations 2015
Set type: biological process

Any process that activates or increases the frequency, rate or extent of the covalent addition of methyl groups to histones. (Gene Ontology, GO_0031062)

Genes (27):
KMT2A SKIC8 OGT PAXBP1 MTF2 SNW1 H1-5 PHF19 GCG EED PHF1 BRCA1 DNMT1 PAF1 RNF20 RTF1 PAX7 CTNNB1 PAXIP1 JARID2 ASXL2 MEN1 DMRTC2 DNMT3B SIRT1
MYB CTR9

Link: http://amigo.geneontology.org/amigo/term/GO:0031062
